Organism: Rattus norvegicus
Source: Rat Genome Database disease ontology annotations
Evidence codes: ISO sequence orthology; ISS sequence or structural similarity

Genes annotated directly (2):
- Ap1s2 (adaptor related protein complex 1 subunit sigma 2): ISO from OMIM; ISO from CTD PMID:17186471; ISO from ClinVar PMID:17186471; 1 more
- Cul4b (cullin 4B): ISO from ClinVar PMID:25741868

Disease: syndromic X-linked intellectual disability 5
A syndromic X-linked intellectual disability characterized by intellectual disability and variable features including choreoathetosis, hydrocephalus, Dandy-Walker malformation, seizures, and iron or calcium deposition in the brain that has material basis in mutation in the AP1S2 gene on chromosome Xp22.
Identifier: DOID:0060800
Synonyms: Dandy-Walker malformation with mental retardation, basal ganglia disease, and seizures; Fried syndrome; mental retardation, X-linked 59; mental retardation, X-linked syndromic 21; mental retardation, X-linked syndromic 5; mental retardation, X-linked syndromic, Fried type
Parent terms: is a syndromic X-linked intellectual disability; is a X-linked recessive disease; is a visual epilepsy; is a Dandy-Walker syndrome; is a basal ganglia disease
